Organism: Homo sapiens
Source: miEAA, NPInter mature

microRNAs (1):
hsa-miR-582-3p

microRNA set: NONHSAG008865
